GO term: death receptor binding
Species: Gallus gallus
Database: Gene Ontology annotations
Description: Binding to a member of the death receptor (DR) family. The DR family falls within the tumor necrosis factor receptor superfamily and is characterized by a cytoplasmic region of ~80 residues termed the death domain (DD).
Identifier: GO:0005123
Parent terms: is a tumor necrosis factor receptor superfamily binding
Aspect: molecular function
Evidence codes: IBA biological aspect of ancestor; IEA electronic annotation

Genes annotated directly (4):
- TMBIM1 (transmembrane BAX inhibitor motif containing 1): enables, IEA
- FADD (Fas associated via death domain): enables, IBA
- DAB2IP (DAB2 interacting protein): enables, IEA
- FEM1B (fem-1 homolog B): enables, IEA
